Organism: Homo sapiens
Source: Enrichr library Rummagene signatures
Set type: gene sets mined from supplementary tables of open-access papers
Resource: https://rummagene.com/

Labelled up (29):
ANGPT1, APOH, CCNL1, CLCN6, CPA1, DAZ1, DAZ2, DAZ3, DAZ4, DAZL, EPHX1, GNAI1, KCTD15, MFN1, MRPL46, NUP133, NXF3, PGC, PMM2, POLR3C, PPFIA1, PTBP1, PTX3, SLC17A6, ST3GAL1,
TBCC, TMED1, VPS26C, ZBTB5

Set: PMC3434117-1756-0500-5-292.nxml--Up-regulated Genes
Study: PMC3434117
